# GO0033211 adiponectin mediated signaling pathway

Organism: Mus musculus
Source: miEAA, miRWalk GO mature

microRNAs (2):
mmu-miR-15a-5p, mmu-miR-340-5p
